PH domain binding (GO:0042731)
Rattus norvegicus, miEAA, GO Annotations indirect mature

microRNAs (1):
- rno-miR-93-5p
